2-methylcitrate dehydratase activity
Pseudomonas aeruginosa PAO1, Gene Ontology annotations

Catalysis of the reaction: (2S,3S)-2-methylcitrate = cis-2-methylaconitate + H2O.

Identifier: GO:0047547
Parent terms: is a hydro-lyase activity
Aspect: molecular function
Evidence codes: IEA electronic annotation

Genes annotated directly (1):
- prpD (2-methylcitrate dehydratase): enables, IEA
